Organism: Bos taurus
Source: Gene Ontology annotations
Aspect: biological process
Evidence codes: IBA biological aspect of ancestor; IEA electronic annotation; ISS sequence or structural similarity

Genes annotated directly (3):
- TMEM87A (transmembrane protein 87A): involved in, IEA
- GPHR (G protein-coupled receptor 89A): involved in, ISS; IBA
- TPCN2 (two pore segment channel 2): involved in, IEA

Further genes annotated to more specific terms (21):
ATP6AP2, ATP6V0A1, ATP6V0A2, ATP6V0A4, ATP6V0D1, ATP6V0D2, ATP6V1B1, ATP6V1B2, ATP6V1D, ATP6V1H, CLN5, GRN, LAMP1, PPT1, RAB20, RAB38, RAB39A, RAB7A, RNASEK, TMEM9, VMA22

GO term: intracellular pH reduction
Any process that reduces the internal pH of a cell, corresponding to an increase in hydrogen ion concentration.
Identifier: GO:0051452
Synonyms: cell pH reduction; cellular acidification; reduction of cellular pH; reduction of pH in cell
Parent terms: is a regulation of intracellular pH
Child terms with annotated genes: vacuolar acidification (16); endosomal lumen acidification (2); phagosome acidification (4)
